# ATOH1 (atonal bHLH transcription factor 1)

Organism: Homo sapiens
Source: ChEA3 tissue library, pancreas
Content: genes co-expressed with the factor in samples of this tissue

Co-expressed genes (300):
ZSWIM5P3, SLC22A6, SLC2A7, CSMD3, OR4K7P, OR4E1, TMEM215, APOA4, APOB, FABP1, GTF2IP8, APOA2, OR4K15, TRIM77, APOC1, RP11-55C6.1, FGA, AHSG, OR8V1P, SLC22A7, SERPINC1, FAM151A, OR4C16, SERPINA7, RP11-296C13.1,
PGA4, APOM, RGS8, GLUD1, OR10K1, SOAT2, APOC2, APOC4-APOC2, OR2A5, OR52S1P, ODC1, FMO5, DPYS, OR10J7P, FMO10P, APOC3, UGT2B11, KALRN, CLDN19, CH17-13I23.1, SLC18A1, TOPAZ1, TMEM207, SLC17A3, AE000660.4,
RP13-977E11.1, NF1P6, UNC5C, PLG, MIPEPP2, GAPDHP50, OR4D8P, SLC5A11, MTND2P6, CTD-2302A16.2, NEFHP1, FGG, OR10T1P, AC096553.5, OR5F1, SMLR1, SGO1P2, RP11-72M10.7, ACTR3BP5, PPP1R3A, PDLIM1P3, TRPC5, RP11-68D16.2, OR2B3, OR10J3,
LCE4A, CFHR5, OR7G3, ACTR3BP2, MTND2P7, RP11-404G16.2, FREM1, OR14I1, RP11-304C16.2, TRPV5, RP11-432M8.15, OR1S1, ARHGAP28, OR4Q3, RP11-73B2.3, RP11-659P15.2, MTCO3P4, MTND2P33, OR7K1P, AKR1D1, TUBB4BP5, GARIN3, RP11-42L13.3, ATP7B, RP11-1217F2.21,
OR4A15, VN1R92P, SERPINA12, EPO, RP11-275O18.1, EXOC7P1, USP9YP25, OR8K1, ZNF124, OR4E2, RP11-745K9.2, OR10G2, ALDH6A1, RP11-163O19.10, TRIL, RBP2, OR5BN2P, OR4K8P, RBPJP7, OR4D7P, OR5AR1, RP11-593F5.1, RP11-273P3.1, NEUROG3, RP11-335E8.1,
RP11-189G24.2, GAPDHP56, MTCYBP15, FMO1, SLC66A2P1, IRF5P1, OR13C1P, RP11-342F21.1, RP11-1109M24.15, CEBPA, EXOGP1, TF, TRAV9-1, RP11-313I2.13, HNF4A, NCAPD2P1, RP11-81B23.1, MTARC1, AC130464.1, HNRNPCL3, CDY1B, RP11-1325J9.1, DCC, OR10R1P, OR4D11,
AL031601.5, MTND2P4, OR4A10P, IGLV3-32, EGFLAM, UNC93A, UBTFL1, H3C6, OR10AK1P, DCX, OR4K3, FOLH1B, RP4-614C10.3, PLA2G12B, RP11-347H15.1, DUX4L33, VN1R36P, CNTNAP4, XKRX, MTCYBP27, OR8I1P, ADGRD1, RP11-134C1.1, HPX, OR52J2P,
SULT2A1, AGMAT, CRACD, ZNF965P, DPP4, OR5AL2P, MTCO2P25, OR8U3, HPGD, H4C5, B3GALT1, P2RY4, CTD-2014N11.3, PRR23B, RP11-605F14.2, OR2AS1P, ARID3C, RP11-1217F2.9, H3C12, MARK2P10, HAO2, USP46, TAFA2, RP11-106E7.1, OR6N2,
KIF1C, ASGR2, RARRES2P5, MC3R, PHKG1P1, MAGEB1, RP11-304C16.3, CTB-23I7.3, OR10G3, RP3-407E4.3, OR6C75, UBE2V1P3, AK4, SORD, MTCO1P23, SNX19P1, CDRT15P5, TRIM71, RP11-432M8.6, PLSCR5, MEGF10, AC060834.2, GREB1, BIN2P2, MTND4P1,
PRTG, CBX3P6, H1-5, LRP1B, OR51A9P, SLIT3, FAT3, AC007064.29, OR5W2, OR56A5, TYRO3, PNPT1P2, SLCO2B1, RP11-101E19.7, CECR2, RARRES2P3, RP5-1046G13.2, GUCY1A2, CCDC141, IRGQ, GTF2IP3, SIGLECL1, AC005008.3, LIN28B, RP11-68E19.1,
FLRT2, DGAT2, COL21A1, TRIM54, RP11-204E4.4, MTND1P17, ZNF445, RIPPLY1, MTND6P8, PSMC1P6, H3C15, H3C14, TRIM24, NUP58P1, RP11-366M4.14, SPATA31D4, SLC2A14, CICP26, OR6U2P, PGA5, R3HDM2P1, PIK3R3, AC092570.4, H3C13, RP11-18O11.1,
OPN1LW, SLC51B, C8A, TOR1AIP2, MBL2, FRG2LP, ABCC11, TBX10, RP11-287J9.1, MTND4P5, IYD, CTD-2355J17.2, PTCD2P1, TTC6, USP9YP19, VENTXP7, CHN2, KRT8P27, OR5J2, ABCA1, MTRNR2L11, H3C8, HUNK, ATP6V1G3, OR4K1
